Gene set: PMC7299245 F1
Species: Homo sapiens
Database: Enrichr library PFOCR Pathways 2023
Study: PMC7299245
Set type: genes read from a pathway figure of a published paper
Resource: https://pfocr.wikipathways.org/

Genes (21):
- ACTB (actin beta)
- BMP6 (bone morphogenetic protein 6)
- EPO (erythropoietin)
- ERFE (erythroferrone)
- GDF1 (growth differentiation factor 1)
- GDF10 (growth differentiation factor 10)
- GDF11 (growth differentiation factor 11)
- GDF3 (growth differentiation factor 3)
- HAMP (hepcidin antimicrobial peptide)
- HFE (homeostatic iron regulator)
- JAK2 (Janus kinase 2)
- SMAD1 (SMAD family member 1)
- SMAD2 (SMAD family member 2)
- SMAD3 (SMAD family member 3)
- SMAD4 (SMAD family member 4)
- SMAD5 (SMAD family member 5)
- STAT3 (signal transducer and activator of transcription 3)
- TFR2 (transferrin receptor 2)
- TGFB1 (transforming growth factor beta 1)
- TGFB2 (transforming growth factor beta 2)
- TGFB3 (transforming growth factor beta 3)
